Aminobacter sp.: curated Gene Ontology annotations
Source: UniProt-GOA
Evidence codes: EXP inferred from experiment

D-alanine 2-hydroxymethyltransferase activity (molecular function, GO:0050413)
- mshmt (2-methylserine hydroxymethyltransferase): enables, EXP PMID:18997407
